cellular respiration (GO:0045333)
Drosophila melanogaster, FlyEnrichr library GO Biological Process GeneRIF Predicted zscore

Set type: genes predicted for the term from their co-expression with genes already linked to it

Genes (23):
- cnk (connector enhancer of ksr)
- Dcr-1 (Dicer-1)
- disp (dispatched)
- enok (enoki mushroom)
- ken (ken and barbie)
- kug (kugelei)
- larp (La related protein)
- mei-41 (meiotic 41)
- Nipped-A (Nipped-A)
- Nup153 (Nucleoporin 153kD)
- Pak3 (Pak3)
- Polr2A (RNA polymerase II subunit A)
- POSH (Plenty of SH3s)
- RasGAP1 (Ras GTPase activating protein 1)
- RhoGEF2 (Rho guanine nucleotide exchange factor 2)
- rictor (rapamycin-insensitive companion of Tor)
- Rme-8 (Receptor mediated endocytosis 8)
- rno (rhinoceros)
- Rok (Rho kinase)
- shn (schnurri)
- sl (small wing)
- Sym (Symplekin)
- tefu (telomere fusion)
